Organism: Homo sapiens
Source: Harmonizome dataset GO Biological Process Annotations 2023
Set type: biological process
Association: gene-biological process associations from curated gene annotations
Measurement: association by literature curation

Genes (12):
ANGPTL3, COQ2, COQ3, GALK2, GCK, GK3, GK5, GOT1, PGPEP1, SHPK, TKFC, TPI1

Gene list: glycerol metabolic process
The chemical reactions and pathways involving glycerol, 1,2,3-propanetriol, a sweet, hygroscopic, viscous liquid, widely distributed in nature as a constituent of many lipids. (Gene Ontology, GO_0006071)
Link: http://amigo.geneontology.org/amigo/term/GO_0006071
